GO term: ligand-gated monoatomic anion channel activity
Species: Homo sapiens
Database: Gene Ontology annotations
Description: Enables the transmembrane transfer of an inorganic anion by a channel that opens when a specific ligand has been bound by the channel complex or one of its constituent parts.
Identifier: GO:0099095
Parent terms: is a monoatomic anion channel activity; is a ligand-gated monoatomic ion channel activity
Child terms with annotated genes: intracellularly calcium-gated chloride channel activity (18); intracellularly ATP-gated chloride channel activity (1); extracellularly glutamate-gated chloride channel activity (2); extracellularly glycine-gated chloride channel activity (4); GABA-gated chloride ion channel activity (16); glycine-gated chloride ion channel activity (2); pH-gated chloride channel activity (2)
Aspect: molecular function
Evidence codes: IDA direct assay; IEA electronic annotation; ISS sequence or structural similarity

Genes annotated directly (3):
- BEST2 (bestrophin 2): enables, ISS
- BEST3 (bestrophin 3): enables, ISS
- P2RX5 (purinergic receptor P2X 5): enables, IDA PMID:12761352; IEA

Further genes annotated to more specific terms (42):
- ANO1 (anoctamin 1)
- ANO10 (anoctamin 10)
- ANO2 (anoctamin 2)
- ANO4 (anoctamin 4)
- ANO5 (anoctamin 5)
- ANO6 (anoctamin 6)
- ANO7 (anoctamin 7)
- ANO8 (anoctamin 8)
- ANO9 (anoctamin 9)
- AQP6 (aquaporin 6)
- BEST1 (bestrophin 1)
- BEST4 (bestrophin 4)
- CFTR (CF transmembrane conductance regulator)
- CLCA1 (chloride channel accessory 1)
- CLCA2 (chloride channel accessory 2)
- CLCA4 (chloride channel accessory 4)
- GABRA1 (gamma-aminobutyric acid type A receptor subunit alpha1)
- GABRA2 (gamma-aminobutyric acid type A receptor subunit alpha2)
- GABRA3 (gamma-aminobutyric acid type A receptor subunit alpha3)
- GABRA5 (gamma-aminobutyric acid type A receptor subunit alpha5)
- GABRB1 (gamma-aminobutyric acid type A receptor subunit beta1)
- GABRB2 (gamma-aminobutyric acid type A receptor subunit beta2)
- GABRB3 (gamma-aminobutyric acid type A receptor subunit beta3)
- GABRD (gamma-aminobutyric acid type A receptor subunit delta)
- GABRE (gamma-aminobutyric acid type A receptor subunit epsilon)
- GABRG2 (gamma-aminobutyric acid type A receptor subunit gamma2)
- GABRG3 (gamma-aminobutyric acid type A receptor subunit gamma3)
- GABRP (gamma-aminobutyric acid type A receptor subunit pi)
- GABRQ (gamma-aminobutyric acid type A receptor subunit theta)
- GABRR1 (gamma-aminobutyric acid type A receptor subunit rho1)
- GABRR2 (gamma-aminobutyric acid type A receptor subunit rho2)
- GABRR3 (gamma-aminobutyric acid type A receptor subunit rho3)
- GLRA1 (glycine receptor alpha 1)
- GLRA2 (glycine receptor alpha 2)
- GLRA3 (glycine receptor alpha 3)
- GLRB (glycine receptor beta)
- PACC1 (proton activated chloride channel 1)
- SLC17A7 (solute carrier family 17 member 7)
- SLC1A7 (solute carrier family 1 member 7)
- TTYH1 (tweety family member 1)
- TTYH2 (tweety family member 2)
- TTYH3 (tweety family member 3)
